Relations of Homo sapiens DRD5 in curated interaction databases, through Pathway Commons

DRD5 interacts with GABRG2 (BioGRID/HPRD) [PMID 10659839]; GNA12 (BioGRID/HPRD) [PMID 12623966]; GNA13 (BioGRID/HPRD) [PMID 12623966]; GNAS (BioGRID) [PMID 9603210]; GNAZ (BioGRID/HPRD) [PMID 9603210]; NBPF19 (BioGRID) [PMID 32296183]; NCS1 (BIND/HPRD) [PMID 12351722]; NOTCH2NLA (BioGRID) [PMID 32296183]; NOTCH2NLC (IntAct) [PMID 32296183].